Organism: Mus musculus
Source: miEAA, miRWalk GO mature

microRNAs (14):
- mmu-miR-34b-5p
- mmu-miR-362-5p
- mmu-miR-30a-5p
- mmu-miR-19b-3p
- mmu-miR-26a-5p
- mmu-miR-136-5p
- mmu-miR-7b-5p
- mmu-miR-541-5p
- mmu-miR-340-5p
- mmu-miR-24-3p
- mmu-miR-190a-5p
- mmu-let-7b-5p
- mmu-miR-149-5p
- mmu-miR-122-5p

microRNA set: GO0032947 protein complex scaffold
